GO term: DNA damage checkpoint signaling
Species: Candida albicans SC5314
Database: Gene Ontology annotations
Description: A signal transduction process that contributes to a DNA damage checkpoint.
Identifier: GO:0000077
Synonyms: DNA damage checkpoint; signal transduction involved in DNA damage checkpoint
Parent terms: is a DNA integrity checkpoint signaling; is a signal transduction in response to DNA damage
Child terms with annotated genes: mitotic DNA damage checkpoint signaling (21)
Aspect: biological process
Evidence codes: IBA biological aspect of ancestor; IEA electronic annotation; IMP mutant phenotype; ISS sequence or structural similarity

Genes annotated directly (5):
- DDC1 (Ddc1p): acts upstream of or within, IEA
- RAD53 (serine/threonine/tyrosine protein kinase): acts upstream of or within, IMP PMID:38921373
- SDS22 (type 1 protein phosphatase-activating protein): acts upstream of or within, IMP PMID:27328280
- GLC7 (type 1 serine/threonine-protein phosphatase catalytic subunit): acts upstream of or within, IMP PMID:22542681
- RAD9 (chromatin-binding protein): acts upstream of or within, IMP PMID:17182857; IMP PMID:38921373; ISS PMID:17182857 | involved in, IBA

Genes annotated directly: involved in, IBA (4):
CAALFM_C400030CA, DOT1, MEC1, TEL1

Further genes annotated to more specific terms (17):
- CAALFM_C208380CA (protein kinase activating protein)
- CAALFM_C207530CA (serine/threonine protein kinase)
- MRE11 (MRX complex nuclease subunit)
- CDC45 (DNA replication initiation factor)
- GCN2 (serine/threonine-protein kinase)
- HTA1 (Hta1p)
- RAD50 (MRX complex DNA-binding subunit)
- BMH1 (14-3-3 family protein)
- GCN1 (Gcn1p)
- GIN1 (chromatin-modulating protein)
- DUN1 (serine/threonine protein kinase)
- CDC7 (serine/threonine protein kinase)
- CAALFM_C600540WA (uncharacterized protein)
- CDC28 (cyclin-dependent serine/threonine-protein kinase)
- CAALFM_C402700WA (uncharacterized protein)
- MEC3 (Mec3p)
- CAALFM_C600770CA (uncharacterized protein)
